Organism: Homo sapiens
Source: KEA3, ARCHS4.coexp library
Content: genes co-expressed with the kinase across public RNA-seq samples

Co-expressed genes (300):
ACTN1, ACTN4, ADAM15, ADAM9, ADAMTS12, ADGRG6, ADGRL4, AEN, AFAP1, AFF4, AHNAK2, AJUBA, ALCAM, AMIGO2, AMOTL1, AMOTL2, ANAPC10P1, ANKRD50, ANLN, ANXA2, ANXA5, APLP2, APP, APPBP2, ARHGAP29,
ARHGEF28, ARSJ, ASPH, BACE2, BCAR1, BCAR3, BCL6B, BCL9L, BMP1, BMP2, CALU, CAMSAP2, CANX, CAPN2, CAV1, CAVIN1, CCN1, CCN2, CCND1, CD151, CD59, CDC42BPB, CDC42EP1, CDC50A, CDH5,
CDKN1A, CDKN2B, CEP55, CHST3, CKAP4, CLIC4, CLTC, CNOT12, COL4A1, COL4A2, COPB2, COPG1, CPA4, CPS1, CRIM1, CSRP1, CTNNA1, CTNNAL1, CTNNB1, CTNND1, CTTN, DAG1, DCBLD1, DCBLD2, DKK1,
DLC1, DLG1, DLL4, DNAJB3P, DNMBP, DOCK1, DSTN, DUSP14, ECE1, EDN1, EFNB2, EHD2, EIF4G1, EIF4G2, EPHA2, EPHB4, ERRFI1, ESM1, EVA1A, EXT1, EXT2, F2RL1, FAP, FAT1, FBN1,
FHL2, FKBP10, FKBP9, FLNA, FLNB, FLT1, FN1, FNDC3B, FOSL1, FOXA1, FRMD6, FRS2, FSTL1, FZD6, GALNT10, GIPC1, GLS, GNG12, GPRC5A, GPX8, GTF3C4, HDLBP, HEG1, HIF1A, HOXC13,
ID1, IFNWP19, IFT74, IFT88, IGFBP7, IL6ST, IRS1, ITGA2, ITGA3, ITGAV, ITGB1, ITPR3, ITPRIPL2, JUP, KDELR2, KDR, KIF5B, KIRREL1, KITLG, KRT18, KRT19, KRT7, KRT8, KRT80, LAMB1,
LAMB2, LAMC1, LATS2, LDLR, LIMA1, LMNA, LMO7, LOXL1, LOXL2, LRATD2, LRP11, LRRC59, LURAP1L, MARCHF4, MICAL2, MMP14, MMRN2, MORF4L2, MSL2, MTCL1, MYH9, MYO1B, MYO1C, MYO1E, MYOF,
NCEH1, NCKAP1, NDST1, NIBAN2, NID2, NPY4R, NPY4R2, NR1H5P, NRG1, NRP1, NT5E, NTN4, OSMR, P3H3, PALM2AKAP2, PAM, PAPSS2, PARVA, PAWR, PDE4D, PDGFC, PFKP, PHLDA1, PHLDA3, PHLDB2,
PIP5K1A, PKM, PLOD2, PLS3, POP1, PPFIBP1, PPM1D, PPME1, PPP1R15B, PROCR, PRSS23, PSMD2, PTK2, PTP4A1, PTPN14, PTPRK, PTPRM, PVR, PXDN, PZP, RAB11FIP5, RAD23B, RAI14, RARRES2P10, RASSF8,
RBMS2, RCN1, REEP3, RGS4, RHBDF1, RHOB, RHOC, S100A16, SACK1B, SDC4, SEC31A, SEC61A1, SEMA3C, SEMA3F, SEPTIN10, SERPINH1, SH3BP4, SHB, SHC1, SLC25A24, SLC30A1, SLC38A2, SMAD3, SMAD6, SMURF2,
SNAI2, SPTSSB, SSR3, STARD13, STC2, SYDE1, TANC1, TANC2, TARS1, TAX1BP3, TBC1D32, TEAD1, TFAP2A, TGFB2, TGIF1, TGM2, THBS1, THSD1, TINAGL1, TJP1, TM4SF1, TM4SF18, TMED7, TMEM263, TNFAIP1,
TNFRSF10B, TNFRSF10D, TNFRSF12A, TNFRSF21, TP53I3, TPM4, TRAM2, TRIM16, TRIO, TSKU, TUBB6, TUFT1, TUSC3, TWF1, TWSG1, TXNRD1, UGCG, UGDH, VANGL1, VMP1, WWC1, WWTR1, XBP1, YES1, ZNF217

Kinase: PLK2 (polo like kinase 2)
